microRNA set: P00030 Hypoxia response via HIF activation
Species: Homo sapiens
Database: miEAA, miRWalk Pathways mature

microRNAs (96):
hsa-let-7a-5p hsa-let-7b-5p hsa-let-7e-5p hsa-let-7i-5p hsa-miR-100-5p hsa-miR-103a-3p hsa-mir-106a hsa-mir-106b hsa-miR-106b-3p hsa-miR-106b-5p hsa-miR-107 hsa-miR-10b-5p hsa-miR-122-5p hsa-miR-124-3p hsa-miR-125b-5p hsa-miR-126-3p hsa-miR-128-3p hsa-miR-1296-5p hsa-miR-1301-3p hsa-miR-130b-3p hsa-miR-133a-3p hsa-miR-138-5p hsa-miR-141-3p hsa-miR-143-3p hsa-miR-144-3p
hsa-miR-146b-5p hsa-miR-148b-3p hsa-miR-149-3p hsa-miR-149-5p hsa-miR-15a-5p hsa-miR-15b-5p hsa-miR-16-5p hsa-miR-17-5p hsa-miR-181b-5p hsa-miR-182-5p hsa-miR-184 hsa-miR-185-5p hsa-miR-186-5p hsa-miR-18a-3p hsa-miR-18a-5p hsa-miR-193b-3p hsa-miR-199b-5p hsa-miR-19a-3p hsa-miR-19b-3p hsa-miR-20a-5p hsa-miR-20b-5p hsa-miR-21-5p hsa-miR-214-3p hsa-miR-216a-5p hsa-miR-217-5p
hsa-miR-22-3p hsa-miR-221-3p hsa-miR-222-3p hsa-miR-23a-3p hsa-miR-23b-3p hsa-miR-24-3p hsa-miR-26a-5p hsa-miR-26b-5p hsa-miR-296-3p hsa-miR-29a-3p hsa-miR-29b-3p hsa-miR-29c-3p hsa-miR-302a-3p hsa-miR-302b-3p hsa-miR-302c-3p hsa-miR-302d-3p hsa-miR-30a-5p hsa-miR-30b-3p hsa-miR-30c-5p hsa-miR-324-3p hsa-miR-324-5p hsa-miR-331-3p hsa-miR-335-5p hsa-miR-33a-5p hsa-miR-346
hsa-miR-376a-3p hsa-miR-423-3p hsa-miR-424-5p hsa-miR-425-5p hsa-miR-451a hsa-miR-494-3p hsa-miR-519a-3p hsa-miR-519c-3p hsa-miR-519d-3p hsa-miR-7-5p hsa-miR-708-5p hsa-miR-744-5p hsa-miR-769-5p hsa-miR-877-3p hsa-miR-877-5p hsa-miR-92a-3p hsa-miR-93-5p hsa-miR-935 hsa-miR-98-5p hsa-miR-99a-5p hsa-miR-99b-5p
